Punctate corneal dystrophy
Homo sapiens, Human Phenotype Ontology gene annotations

Identifier: HP:0007809
Parent terms: is a Corneal dystrophy

Genes with this phenotype in their diseases (1):
- TGFBI (transforming growth factor beta induced): granular corneal dystrophy type I (OMIM:121900)
